Organism: Homo sapiens
Source: ChEA3 tissue library, osteoblast
Content: genes co-expressed with the factor in samples of this tissue

Co-expressed genes (300):
PPP2CA, COIL, LYPLA1, NOL11, HDAC2, MTREX, ASH2L, BLMH, SEPTIN6, JPT2, PHF6, INTS7, SINHCAF, KLHL23, PRPF38A, KARS1, MCMBP, RSL24D1, CDC5L, H3-3A, CCT5, MRPS35, BZW2, MRPL3, DDX18,
CSE1L, EIF2S1, TSN, UBE2N, ACTL6A, GSTCD, PLCB2, VDAC3, POLR2D, SF3A3, GART, ELAVL1, MACROH2A2, UBA2, SMARCB1, JPT1, NUDCD1, GPN1, FASTKD3, CCT2, SRSF3, MIS12, PPAT, STX5, PATZ1,
CPSF3, MAPRE1, UBE2D2, POLR1E, ZWILCH, NUP88, VPS72, NUBP1, PLRG1, COPS3, GLO1, ZNF853, PDSS1, LIN9, RBMX, PPIL1, NUP160, NUP54, TCP1, SEPHS1, TAF5, STMN3, ZW10, LRRC40, EXOSC10,
HAUS2, RPL4, MTNAP1, IMMT, WDR75, XRCC5, SHLD1, FARSB, CDC23, NUP43, ERCC6L, CCT6A, PAICS, VDAC2, TAGLN2, NAP1L4, RMI1, CCT4, NXT1, PRIM1, NOLC1, SMNDC1, FIRRM, PDLIM3, SRP72,
SRP68, ILF2, PTMA, SAE1, CCT7, POLA1, CCT8, KANSL2, SRI, CWF19L1, PARP2, EFNB3, CIP2A, MARCKSL1, CDC7, ABCE1, CDCA7, POC5, PELI1, CHEK1, RAE1, PTPA, PGBD1, MYRF, PA2G4,
INPP5J, SNRNP40, GNL3, TRIP13, ISOC1, DNA2, RFC3, CSTF3, MLH1, YWHAE, F12, PINX1, EIF4A3, CCT3, MCRS1, YWHAQ, NIPSNAP2, RPL5, BYSL, FANCB, CKAP2L, RAN, DARS2, PDCD2L, POLE2,
RBBP7, POLE3, TUBGCP4, EMD, SSRP1, FAHD2B, CYRIB, XRCC6, RALY, RUMY4, FBXO5, LIMD2, APEX1, CDC6, RRM1, HAX1, DTL, DCPS, TDP1, INTS14, LAPTM4B, NUFIP1, SRSF7, HMMR, EIF4E2,
CCDC138, MELK, NUP107, RAD18, HMGN2, SAAL1, CCDC77, HNRNPK, PSMD13, EIF4EBP1, SRPK1, PTGES3, SUPT3H, RAD54B, SLBP, COPZ1, RSL1D1, EEFSEC, PNO1, NXT2, PPIA, COMMD10, MORF4L1, BLM, WDR76,
RTCB, RAC3, PHGDH, TEX15, RACGAP1, RRM2, HMGB1, CNOT7, NIP7, MRTO4, CSTF2, TTK, HMBS, VANGL2, RB1, CTPS2, NRM, UTP4, RAD51, SGF29, ODC1, DHFRP1, PRMT5, DKC1, EZR,
LRRC20, FAM161A, NRARP, SLC25A17, PRPF4, CIB2, CHTF8, ELP6, MRPL15, PPP1CA, EXO1, FH, EIF3I, PPP2R5D, RAB32, ERAL1, DDX19B, CHTOP, TADA2A, MTCH2, DCTN2, ORC1, SAMM50, MDFI, WBP11,
CPNE2, RAD51AP1, STMN1, NLE1, RPL7L1, RFC5, NCAPH, EEF1AKMT1, ZNF887P, HSPD1, SNRPA, DEPDC1, VTA1, NDC1, GMPS, PCIF1, RBM22, RRP36, COPS4, APEX2, ALG10, WRAP53, PLS1, DCLRE1A, GINS2,
EIF3L, NCAPH2, NUDT21, ACAA2, KIF15, CEP72, GTF3C5, BUD13, DSN1, ZDHHC22, TUBA1C, SZRD1, MTFR2, PTMS, BOK, ADSL, NIF3L1, ERI1, GINS1, URM1, B3GNT5, METAP1, MCM10, MCM3, CENPK

Transcription factor: ZNF22 (zinc finger protein 22)
